microRNA set: nuclear export (GO:0051168)
Species: Rattus norvegicus
Database: miEAA, GO Annotations indirect mature

microRNAs (3):
- rno-miR-199a-5p
- rno-miR-221-3p
- rno-miR-222-3p
